corneocyte desquamation
Mus musculus, Gene Ontology annotations

The delamination process that results in the shedding of a corneocyte from the surface of the epidermis.

Identifier: GO:0003336
Synonyms: epidermal desquamation
Parent terms: is a delamination; part of corneocyte development
Aspect: biological process
Evidence codes: IEA electronic annotation; IMP mutant phenotype; ISO sequence orthology; ISS sequence or structural similarity

Genes annotated directly (2):
- Cdsn (corneodesmosin): involved in, IEA; ISO
- Abca12 (ATP-binding cassette, sub-family A member 12): involved in, IMP PMID:27551807; ISS; IEA; ISO
